Organism: Homo sapiens
Source: Harmonizome dataset DisGeNET Gene-Disease Associations
Set type: disease
Association: gene-disease associations curated from genetic association studies
Measurement: genetic association by data aggregation from genome-wide association and other genetic association studies

Genes (12):
TCL1A, TNF, PPP1R9A, MSX1, EZH2, CD19, AUTS2, CHN2, DERL2, TCL1B, GLIS2, RHOJ

Gene list: Hepatosplenic T-Cell Lymphoma
Link: https://www.disgenet.org/browser/0/1/0/C1333984
